# negative regulation of leukocyte adhesion to arterial endothelial cell

Organism: Mus musculus
Source: Gene Ontology annotations
Aspect: biological process
Evidence codes: IEA electronic annotation; ISO sequence orthology

Any process that stops, prevents or reduces the frequency, rate or extent of leukocyte adhesion to arterial endothelial cell.

Genes annotated directly (1):
- Klf4 (Kruppel-like transcription factor 4 (gut)): involved in, IEA; ISO

Identifier: GO:1904998
Synonyms: down regulation of leukocyte adhesion to arterial endothelial cell; down-regulation of leukocyte adhesion to arterial endothelial cell; downregulation of leukocyte adhesion to arterial endothelial cell
Parent terms: is a negative regulation of leukocyte adhesion to vascular endothelial cell; is a regulation of leukocyte adhesion to arterial endothelial cell
Regulates: negatively regulates leukocyte adhesion to arterial endothelial cell
